# cellular respiration

Organism: Mus musculus
Source: Gene Ontology annotations
Aspect: biological process
Evidence codes: IBA biological aspect of ancestor; IDA direct assay; IEA electronic annotation; IMP mutant phenotype; ISO sequence orthology; NAS non-traceable author statement

The enzymatic release of energy from inorganic and organic compounds (especially carbohydrates and fats) which either requires oxygen (aerobic respiration) or does not (anaerobic respiration).

Genes annotated directly (27):
- Mfsd8 (major facilitator superfamily domain containing 8): acts upstream of or within, IMP PMID:35087090
- Uqcrc1 (ubiquinol-cytochrome c reductase core protein 1): involved in, NAS PMID:28844695
- Mtln (mitoregulin): involved in, IMP PMID:31296841
- Slc25a13 (solute carrier family 25 (mitochondrial carrier, adenine nucleotide translocator), member 13): involved in, IEA; ISO
- Cldn17 (claudin 17): acts upstream of or within, IMP PMID:35681477
- Fbxo24 (F-box protein 24): acts upstream of or within, IDA PMID:38735474
- Lyrm7 (LYR motif containing 7): involved in, IEA; ISO
- Uqcrb (ubiquinol-cytochrome c reductase binding protein): involved in, NAS PMID:28844695
- Cyc1 (cytochrome c-1): involved in, NAS PMID:28844695
- Nfatc3 (nuclear factor of activated T cells, cytoplasmic, calcineurin dependent 3): acts upstream of or within, IMP (occurs in heart) PMID:12750314
- mt-Cytb (cytochrome b, mitochondrial): involved in, NAS PMID:28844695
- Sdhaf4 (succinate dehydrogenase complex assembly factor 4): involved in, IMP PMID:24954416; IEA; ISO
- Uqcrq (ubiquinol-cytochrome c reductase, complex III subunit VII): involved in, NAS PMID:28844695
- Abcc9 (ATP-binding cassette, sub-family C member 9): acts upstream of or within, IMP PMID:24648545
- Cyp1a2 (cytochrome P450, family 1, subfamily a, polypeptide 2): acts upstream of or within, IMP PMID:7761462
- Nfatc4 (nuclear factor of activated T cells, cytoplasmic, calcineurin dependent 4): acts upstream of or within, IDA PMID:12750314
- Uqcr11 (ubiquinol-cytochrome c reductase, complex III subunit XI): involved in, NAS PMID:28844695
- Chchd5 (coiled-coil-helix-coiled-coil-helix domain containing 5): involved in, IBA
- Nr4a3 (nuclear receptor subfamily 4, group A, member 3): involved in, IMP PMID:18325999
- Foxk2 (forkhead box K2): acts upstream of or within, IDA PMID:38735474
- Uqcrc2 (ubiquinol cytochrome c reductase core protein 2): involved in, NAS PMID:28844695
- Bcl7a (B cell CLL/lymphoma 7A): acts upstream of or within, IMP (occurs in mitochondrion) PMID:36305367
- Slc25a25 (solute carrier family 25 (mitochondrial carrier, phosphate carrier), member 25): acts upstream of or within, IMP (occurs in fibroblast) PMID:21296886
- Uqcr10 (ubiquinol-cytochrome c reductase, complex III subunit X): involved in, NAS PMID:28844695
- Uqcrh (ubiquinol-cytochrome c reductase hinge protein): involved in, NAS PMID:28844695
- Ndufs1 (NADH:ubiquinone oxidoreductase core subunit S1): involved in, IEA; ISO
- Jmjd8 (jumonji domain containing 8): acts upstream of or within, IDA (occurs in endothelial cell) PMID:27199445

Genes annotated directly: involved in, IEA (4):
Coq10a Coq10b Sdha Sdhb

Complexes and other annotated entities (1):
- Mitochondrial respiratory chain complex III: involved in, NAS PMID:28844695

Further genes annotated to more specific terms (226):
1700066M21Rik, 4933405O20Rik, Aco2, Adpgk, Adsl, Ahdc1, Aifm1, Aifm2, Aldoa, Aldoart2, Aldob, Aldoc, Atg5lrt, Atp5f1a, Atp5f1b, Atp5f1c, Atp5f1d, Atp5f1e, Atp5me, Atp5mf, Atp5mg, Atp5pb, Atp5pd, Atp5pf, Atp5po,
Bcl2l13, Bdnf, Bid, Bloc1s1, Bpgm, Cat, Col6a1, Coq7, Coq9, Cox10, Cox4i1, Cox4i2, Cox5a, Cox5b, Cox6a1, Cox6a2, Cox6b1, Cox6b2, Cox6c, Cox7a1, Cox7a2, Cox7a2l, Cox7b, Cox7b2, Cox7c,
Cox8a, Cox8b, Cox8c, Cs, Csl, Cycs, Cyct, Dguok, Dlat, Dld, Dlst, Eno1, Eno2, Eno3, Eno4, Enpp1, Ep300, Etfa, Etfb, Etfdh, Fabp1, Fh1, Fkrp, Foxk1, Fxn,
Gale, Galk1, Galt, Gapdh, Gapdhrt, Gapdhrt2, Gapdhs, Gba1, Gck, Gpi1, Gpr87, Hk1, Hk2, Hk3, Hkdc1, Hspa12a, Idh1, Idh2, Idh3a, Idh3b, Idh3g, Immp2l, Kdg4, Khk, L2hgdh,
Lipa, Mdh1, Mdh1b, Mdh2, Mfn2, Mims2, Mir451a, Mir451b, Mpc1, Mpc2, Mpi, Msh2, mt-Atp6, mt-Atp8, mt-Co1, mt-Co2, mt-Co3, mt-Nd1, mt-Nd2, mt-Nd3, mt-Nd4, mt-Nd4l, mt-Nd5, mt-Nd6, Mtch2,
Mtfr1, Mtfr1l, Mtfr2, Mttp, Mup1, Mup11, Mup2, Mup3, Mup4, Mup5, Mybbp1a, Ndp, Ndufa1, Ndufa10, Ndufa11, Ndufa12, Ndufa13, Ndufa2, Ndufa3, Ndufa5, Ndufa6, Ndufa7, Ndufa8, Ndufa9, Ndufab1,
Ndufb1, Ndufb10, Ndufb11, Ndufb2, Ndufb3, Ndufb4, Ndufb5, Ndufb6, Ndufb7, Ndufb8, Ndufb9, Ndufc1, Ndufc2, Ndufs2, Ndufs3, Ndufs4, Ndufs5, Ndufs6, Ndufs7, Ndufs8, Ndufv1, Ndufv2, Ndufv3, Nit2, Ogdh,
Ogdhl, Oxa1l, Pank2, Pdha1, Pdha2, Pdhb, Pdhx, Pfkfb1, Pfkfb2, Pfkfb3, Pfkfb4, Pfkl, Pfkm, Pfkp, Pgam1, Pgam2, Pgk1, Pgk2, Pink1, Pklr, Pkm, Plec, Pm20d1, Ppargc1a, Pum2,
Ran, Rasl2-9, Sco2, Sdhaf2, Sdhc, Sdhd, Selenon, Sirt3, Sirt6, Slc25a51, Snca, Sod2, Stoml2, Sucla2, Suclg1, Suclg2, Tkfc, Tpi1, Ucn, Ucp2, Uqcc3, Uqcrfs1, Vdac1, Vps54, Xpo4,
Yap1

Identifier: GO:0045333
Synonyms: oxidative metabolic process; oxidative metabolism
Parent terms: is a energy derivation by oxidation of organic compounds
Child terms with annotated genes: aerobic respiration (224); respiratory electron transport chain (92)
